# HB6 (AT2G22430) (part 2 of 3)

Organism: Arabidopsis thaliana
Source: AGRIS AtRegNet

DAP-seq targets, PMID 27203113, continued:
AT3G03060, AT3G03140, AT3G03160, AT3G03230, AT3G03240, AT3G03270, AT3G03280, AT3G03290, AT3G03330, AT3G03341, AT3G03400, AT3G03440, AT3G03550, AT3G03670, AT3G03680, AT3G03776, AT3G03828, AT3G03855, AT3G03870, AT3G03880, AT3G04010, AT3G04250, AT3G04490, AT3G04525, AT3G04721,
AT3G04850, AT3G04854, AT3G04903, AT3G04920, AT3G04990, AT3G05110, AT3G05152, AT3G05165, AT3G05220, AT3G05270, AT3G05345, AT3G05390, AT3G05540, AT3G05640, AT3G05700, AT3G05905, AT3G05910, AT3G06070, AT3G06125, AT3G06130, AT3G06142, AT3G06160, AT3G06180, AT3G06210, AT3G06280,
AT3G06435, AT3G06450, AT3G06570, AT3G06590, AT3G06620, AT3G06630, AT3G06640, AT3G06670, AT3G06750, AT3G06760, AT3G06770, AT3G06868, AT3G06870, AT3G07000, AT3G07010, AT3G07070, AT3G07150, AT3G07270, AT3G07310, AT3G07340, AT3G07350, AT3G07530, AT3G07540, AT3G07600, AT3G07670,
AT3G07730, AT3G07760, AT3G07840, AT3G08030, AT3G08490, AT3G08530, AT3G08610, AT3G08650, AT3G08930, AT3G08960, AT3G09000, AT3G09020, AT3G09040, AT3G09080, AT3G09085, AT3G09360, AT3G09380, AT3G09510, AT3G09730, AT3G09800, AT3G09950, AT3G09960, AT3G09980, AT3G10015, AT3G10030,
AT3G10116, AT3G10120, AT3G10200, AT3G10260, AT3G10330, AT3G10350, AT3G10460, AT3G10470, AT3G10526, AT3G10595, AT3G10720, AT3G10760, AT3G10790, AT3G10815, AT3G10900, AT3G10950, AT3G11060, AT3G11100, AT3G11110, AT3G11120, AT3G11160, AT3G11180, AT3G11280, AT3G11310, AT3G11370,
AT3G11405, AT3G11530, AT3G11560, AT3G11580, AT3G11620, AT3G11673, AT3G11773, AT3G11780, AT3G11810, AT3G11830, AT3G11920, AT3G11930, AT3G11960, AT3G11964, AT3G12020, AT3G12040, AT3G12130, AT3G12170, AT3G12180, AT3G12340, AT3G12390, AT3G12590, AT3G12710, AT3G12730, AT3G12760,
AT3G12830, AT3G12835, AT3G12915, AT3G12930, AT3G12965, AT3G13030, AT3G13062, AT3G13130, AT3G13180, AT3G13227, AT3G13260, AT3G13270, AT3G13275, AT3G13277, AT3G13280, AT3G13430, AT3G13480, AT3G13500, AT3G13510, AT3G13580, AT3G13590, AT3G13594, AT3G13600, AT3G13650, AT3G13660,
AT3G13672, AT3G13686, AT3G13690, AT3G13740, AT3G13800, AT3G13820, AT3G13900, AT3G13950, AT3G13980, AT3G14025, AT3G14030, AT3G14260, AT3G14320, AT3G14340, AT3G14380, AT3G14395, AT3G14431, AT3G14470, AT3G14520, AT3G14560, AT3G14670, AT3G14840, AT3G14870, AT3G14880, AT3G15110,
AT3G15130, AT3G15180, AT3G15220, AT3G15300, AT3G15380, AT3G15470, AT3G15480, AT3G15605, AT3G15650, AT3G15700, AT3G15720, AT3G15760, AT3G15780, AT3G15870, AT3G15890, AT3G16060, AT3G16070, AT3G16117, AT3G16160, AT3G16180, AT3G16190, AT3G16270, AT3G16280, AT3G16560, AT3G16580,
AT3G16650, AT3G16680, AT3G16750, AT3G16780, AT3G16800, AT3G16840, AT3G17080, AT3G17110, AT3G17130, AT3G17190, AT3G17225, AT3G17340, AT3G17350, AT3G17490, AT3G17580, AT3G17675, AT3G17770, AT3G17830, AT3G17998, AT3G18020, AT3G18170, AT3G18350, AT3G18362, AT3G18410, AT3G18460,
AT3G18620, AT3G18640, AT3G18670, AT3G18773, AT3G18777, AT3G18779, AT3G18940, AT3G19035, AT3G19274, AT3G19390, AT3G19400, AT3G19440, AT3G19480, AT3G19508, AT3G19520, AT3G19530, AT3G19540, AT3G19690, AT3G19740, AT3G19800, AT3G19895, AT3G20030, AT3G20150, AT3G20270, AT3G20280,
AT3G20490, AT3G20620, AT3G20640, AT3G20650, AT3G20690, AT3G20720, AT3G20820, AT3G20978, AT3G20990, AT3G21210, AT3G21351, AT3G21460, AT3G21470, AT3G21540, AT3G21570, AT3G21600, AT3G21670, AT3G21690, AT3G21710, AT3G21770, AT3G21791, AT3G21805, AT3G21910, AT3G21960, AT3G21965,
AT3G22057, AT3G22142, AT3G22150, AT3G22210, AT3G22220, AT3G22250, AT3G22290, AT3G22340, AT3G22350, AT3G22436, AT3G22450, AT3G22520, AT3G22540, AT3G22550, AT3G22560, AT3G22730, AT3G22800, AT3G22870, AT3G22920, AT3G22968, AT3G22970, AT3G23090, AT3G23160, AT3G23171, AT3G23190,
AT3G23245, AT3G23255, AT3G23270, AT3G23370, AT3G23480, AT3G23550, AT3G23620, AT3G23633, AT3G23645, AT3G23680, AT3G23690, AT3G23750, AT3G23770, AT3G23850, AT3G24040, AT3G24060, AT3G24150, AT3G24180, AT3G24190, AT3G24200, AT3G24210, AT3G24240, AT3G24250, AT3G24420, AT3G24460,
AT3G24465, AT3G24480, AT3G24490, AT3G24517, AT3G24535, AT3G24670, AT3G24680, AT3G24690, AT3G24750, AT3G25080, AT3G25099, AT3G25120, AT3G25130, AT3G25210, AT3G25233, AT3G25260, AT3G25290, AT3G25400, AT3G25430, AT3G25485, AT3G25495, AT3G25510, AT3G25600, AT3G25630, AT3G25640,
AT3G25715, AT3G25725, AT3G25950, AT3G25990, AT3G26260, AT3G26265, AT3G26340, AT3G26390, AT3G26440, AT3G26460, AT3G26530, AT3G26539, AT3G26561, AT3G26590, AT3G26670, AT3G26720, AT3G26730, AT3G26742, AT3G26782, AT3G26805, AT3G26855, AT3G26860, AT3G26920, AT3G27090, AT3G27120,
AT3G27140, AT3G27230, AT3G27240, AT3G27250, AT3G27270, AT3G27360, AT3G27390, AT3G27400, AT3G27473, AT3G27500, AT3G27520, AT3G27590, AT3G27610, AT3G27640, AT3G27800, AT3G27809, AT3G27865, AT3G27895, AT3G28040, AT3G28110, AT3G28140, AT3G28157, AT3G28280, AT3G28350, AT3G28370,
AT3G28400, AT3G28440, AT3G28480, AT3G28500, AT3G28580, AT3G28590, AT3G28650, AT3G28680, AT3G28700, AT3G28715, AT3G28780, AT3G28830, AT3G28850, AT3G28855, AT3G28915, AT3G28940, AT3G28990, AT3G29033, AT3G29060, AT3G29075, AT3G29120, AT3G29140, AT3G29153, AT3G29170, AT3G29175,
AT3G29180, AT3G29185, AT3G29205, AT3G29225, AT3G29252, AT3G29260, AT3G29280, AT3G29300, AT3G29330, AT3G29520, AT3G29600, AT3G29620, AT3G29634, AT3G29740, AT3G29768, AT3G29772, AT3G29773, AT3G29781, AT3G29830, AT3G30145, AT3G30147, AT3G30170, AT3G30183, AT3G30211, AT3G30213,
AT3G30245, AT3G30300, AT3G30335, AT3G30380, AT3G30391, AT3G30416, AT3G30460, AT3G30510, AT3G30570, AT3G30580, AT3G30610, AT3G30715, AT3G30718, AT3G30722, AT3G30750, AT3G30760, AT3G30770, AT3G30814, AT3G30834, AT3G30847, AT3G30867, AT3G31365, AT3G31430, AT3G31990, AT3G32032,
AT3G32040, AT3G32052, AT3G32240, AT3G32385, AT3G32387, AT3G32903, AT3G32904, AT3G32964, AT3G32966, AT3G32980, AT3G33009, AT3G33025, AT3G33055, AT3G33058, AT3G33064, AT3G33071, AT3G33083, AT3G33163, AT3G33169, AT3G33528, AT3G33537, AT3G33565, AT3G39230, AT3G39935, AT3G40640,
AT3G42050, AT3G42057, AT3G42090, AT3G42100, AT3G42115, AT3G42160, AT3G42180, AT3G42190, AT3G42203, AT3G42206, AT3G42316, AT3G42320, AT3G42386, AT3G42400, AT3G42430, AT3G42434, AT3G42440, AT3G42450, AT3G42460, AT3G42545, AT3G42550, AT3G42553, AT3G42580, AT3G42590, AT3G42600,
AT3G42620, AT3G42646, AT3G42700, AT3G42710, AT3G42712, AT3G42714, AT3G42798, AT3G42806, AT3G42810, AT3G42836, AT3G42837, AT3G42886, AT3G42900, AT3G42950, AT3G43005, AT3G43050, AT3G43090, AT3G43158, AT3G43180, AT3G43220, AT3G43230, AT3G43260, AT3G43302, AT3G43352, AT3G43358,
AT3G43420, AT3G43490, AT3G43510, AT3G43524, AT3G43540, AT3G43546, AT3G43583, AT3G43590, AT3G43610, AT3G43620, AT3G43623, AT3G43690, AT3G43726, AT3G43730, AT3G43740, AT3G43820, AT3G43826, AT3G43830, AT3G43840, AT3G43880, AT3G43890, AT3G43910, AT3G43940, AT3G43955, AT3G43960,
AT3G44010, AT3G44020, AT3G44050, AT3G44115, AT3G44190, AT3G44205, AT3G44215, AT3G44235, AT3G44240, AT3G44330, AT3G44370, AT3G44590, AT3G44605, AT3G44610, AT3G44630, AT3G44690, AT3G44705, AT3G44780, AT3G44783, AT3G44805, AT3G44810, AT3G44830, AT3G44955, AT3G44980, AT3G45070,
AT3G45110, AT3G45180, AT3G45190, AT3G45210, AT3G45252, AT3G45253, AT3G45480, AT3G45490, AT3G45530, AT3G45540, AT3G45577, AT3G45620, AT3G45630, AT3G45680, AT3G45830, AT3G45840, AT3G46183, AT3G46206, AT3G46220, AT3G46260, AT3G46310, AT3G46350, AT3G46370, AT3G46380, AT3G46385,
AT3G46410, AT3G46470, AT3G46666, AT3G46700, AT3G46720, AT3G46911, AT3G46920, AT3G46950, AT3G47000, AT3G47030, AT3G47160, AT3G47170, AT3G47190, AT3G47210, AT3G47295, AT3G47341, AT3G47342, AT3G47400, AT3G47410, AT3G47510, AT3G47530, AT3G47610, AT3G47980, AT3G48030, AT3G48115,
AT3G48370, AT3G48400, AT3G48440, AT3G48515, AT3G48526, AT3G48550, AT3G48640, AT3G48660, AT3G48770, AT3G48820, AT3G48980, AT3G49115, AT3G49140, AT3G49150, AT3G49220, AT3G49307, AT3G49310, AT3G49350, AT3G49420, AT3G49630, AT3G49640, AT3G49645, AT3G49770, AT3G49800, AT3G49820,
AT3G50020, AT3G50040, AT3G50123, AT3G50290, AT3G50337, AT3G50340, AT3G50370, AT3G50540, AT3G50560, AT3G50570, AT3G50620, AT3G50640, AT3G50651, AT3G50665, AT3G50674, AT3G50680, AT3G50695, AT3G50720, AT3G50730, AT3G50755, AT3G50764, AT3G50790, AT3G50800, AT3G50810, AT3G50880,
AT3G51050, AT3G51057, AT3G51070, AT3G51090, AT3G51150, AT3G51180, AT3G51200, AT3G51280, AT3G51360, AT3G51400, AT3G51410, AT3G51470, AT3G51620, AT3G51670, AT3G51690, AT3G51750, AT3G51915, AT3G51940, AT3G51950, AT3G51990, AT3G52050, AT3G52060, AT3G52100, AT3G52210, AT3G52250,
AT3G52260, AT3G52302, AT3G52320, AT3G52330, AT3G52440, AT3G52470, AT3G52490, AT3G52527, AT3G52690, AT3G52700, AT3G52765, AT3G52870, AT3G52920, AT3G52990, AT3G53100, AT3G53190, AT3G53220, AT3G53235, AT3G53250, AT3G53370, AT3G53390, AT3G53400, AT3G53402, AT3G53550, AT3G53590,
AT3G53611, AT3G53830, AT3G53850, AT3G53930, AT3G53950, AT3G53960, AT3G53970, AT3G53990, AT3G54040, AT3G54190, AT3G54240, AT3G54290, AT3G54440, AT3G54520, AT3G54570, AT3G54740, AT3G54760, AT3G54830, AT3G54880, AT3G54925, AT3G55070, AT3G55140, AT3G55420, AT3G55550, AT3G55570,
AT3G55640, AT3G55670, AT3G55680, AT3G55700, AT3G55720, AT3G55840, AT3G55940, AT3G56020, AT3G56060, AT3G56080, AT3G56140, AT3G56200, AT3G56220, AT3G56260, AT3G56280, AT3G56330, AT3G56340, AT3G56360, AT3G56408, AT3G56460, AT3G56480, AT3G56500, AT3G56550, AT3G56610, AT3G56880,
AT3G57060, AT3G57072, AT3G57210, AT3G57320, AT3G57380, AT3G57400, AT3G57460, AT3G57680, AT3G57790, AT3G57810, AT3G57940, AT3G57950, AT3G57970, AT3G58000, AT3G58020, AT3G58060, AT3G58130, AT3G58165, AT3G58196, AT3G58210, AT3G58270, AT3G58320, AT3G58340, AT3G58410, AT3G58430,
AT3G58440, AT3G58660, AT3G58670, AT3G58720, AT3G58730, AT3G58877, AT3G58950, AT3G59020, AT3G59160, AT3G59180, AT3G59330, AT3G59370, AT3G59415, AT3G59470, AT3G59540, AT3G59590, AT3G59680, AT3G59695, AT3G59730, AT3G59830, AT3G59845, AT3G59850, AT3G59870, AT3G59890, AT3G59923,
AT3G59940, AT3G59950, AT3G60090, AT3G60110, AT3G60260, AT3G60310, AT3G60318, AT3G60380, AT3G60410, AT3G60540, AT3G60560, AT3G60590, AT3G60647, AT3G60660, AT3G60680, AT3G60690, AT3G60730, AT3G60790, AT3G60850, AT3G60920, AT3G61090, AT3G61198, AT3G61240, AT3G61270, AT3G61280,
AT3G61300, AT3G61320, AT3G61360, AT3G61370, AT3G61545, AT3G61560, AT3G61680, AT3G61700, AT3G61755, AT3G61810, AT3G61825, AT3G61826, AT3G61898, AT3G61920, AT3G62000, AT3G62040, AT3G62080, AT3G62180, AT3G62220, AT3G62270, AT3G62280, AT3G62310, AT3G62336, AT3G62450, AT3G62510,
AT3G62529, AT3G62560, AT3G62570, AT3G62630, AT3G62650, AT3G62710, AT3G62730, AT3G62820, AT3G62860, AT3G62907, AT3G62940, AT3G62988, AT3G63070, AT3G63095, AT3G63210, AT3G63240, AT3G63460, AT4G00040, AT4G00070, AT4G00124, AT4G00170, AT4G00238, AT4G00300, AT4G00305, AT4G00356,
AT4G00560, AT4G00585, AT4G00670, AT4G00810, AT4G00840, AT4G00891, AT4G00905, AT4G00920, AT4G00940, AT4G00960, AT4G00975, AT4G01130, AT4G01170, AT4G01240, AT4G01280, AT4G01330, AT4G01335, AT4G01350, AT4G01490, AT4G01515, AT4G01516, AT4G01533, AT4G01600, AT4G01703, AT4G01740,
AT4G01860, AT4G01890, AT4G01960, AT4G02000, AT4G02090, AT4G02100, AT4G02140, AT4G02160, AT4G02190, AT4G02320, AT4G02425, AT4G02465, AT4G02480, AT4G02555, AT4G02620, AT4G02655, AT4G02660, AT4G02715, AT4G02820, AT4G02830, AT4G02840, AT4G02850, AT4G02920, AT4G02930, AT4G02950,
AT4G03010, AT4G03020, AT4G03220, AT4G03290, AT4G03300, AT4G03340, AT4G03380, AT4G03420, AT4G03470, AT4G03540, AT4G03566, AT4G03695, AT4G03728, AT4G03745, AT4G03810, AT4G03813, AT4G03816, AT4G03824, AT4G03876, AT4G03913, AT4G04120, AT4G04130, AT4G04145, AT4G04180, AT4G04255,
AT4G04260, AT4G04313, AT4G04316, AT4G04375, AT4G04392, AT4G04402, AT4G04423, AT4G04525, AT4G04530, AT4G04545, AT4G04601, AT4G04630, AT4G04635, AT4G04655, AT4G04660, AT4G04693, AT4G04730, AT4G04760, AT4G04940, AT4G04957, AT4G04990, AT4G05073, AT4G05240, AT4G05280, AT4G05430,
AT4G05470, AT4G05490, AT4G05497, AT4G05582, AT4G05586, AT4G05592, AT4G05632, AT4G06497, AT4G06525, AT4G06528, AT4G06530, AT4G06549, AT4G06558, AT4G06571, AT4G06595, AT4G06599, AT4G06600, AT4G06613, AT4G06619, AT4G06637, AT4G06638, AT4G06639, AT4G06646, AT4G06648, AT4G06652,
AT4G06658, AT4G06674, AT4G06682, AT4G06692, AT4G06700, AT4G06701, AT4G06702, AT4G06708, AT4G06710, AT4G06744, AT4G06750, AT4G07324, AT4G07470, AT4G07475, AT4G07510, AT4G07583, AT4G07770, AT4G07786, AT4G07790, AT4G07795, AT4G07800, AT4G07803, AT4G07806, AT4G07810, AT4G07896,
AT4G07917, AT4G07935, AT4G07945, AT4G07946, AT4G07990, AT4G08032, AT4G08034, AT4G08039, AT4G08095, AT4G08097, AT4G08107, AT4G08110, AT4G08136, AT4G08145, AT4G08151, AT4G08160, AT4G08190, AT4G08220, AT4G08250, AT4G08262, AT4G08267, AT4G08275, AT4G08280, AT4G08310, AT4G08330,
AT4G08336, AT4G08340, AT4G08347, AT4G08360, AT4G08450, AT4G08455, AT4G08485, AT4G08520, AT4G08530, AT4G08570, AT4G08610, AT4G08650, AT4G08760, AT4G08790, AT4G08850, AT4G08871, AT4G08910, AT4G08953, AT4G08956, AT4G08970, AT4G09040, AT4G09070, AT4G09100, AT4G09110, AT4G09565,
AT4G09625, AT4G09644, AT4G09670, AT4G09760, AT4G09860, AT4G09890, AT4G09920, AT4G09950, AT4G10050, AT4G10060, AT4G10150, AT4G10160, AT4G10190, AT4G10210, AT4G10260, AT4G10300, AT4G10320, AT4G10330, AT4G10390, AT4G10450, AT4G10520, AT4G10540, AT4G10630, AT4G10780, AT4G10800,
AT4G10810, AT4G10895, AT4G10910, AT4G10930, AT4G10940, AT4G10990, AT4G11030, AT4G11040, AT4G11120, AT4G11211, AT4G11340, AT4G11380, AT4G11393, AT4G11440, AT4G11450, AT4G11500, AT4G11550, AT4G11670, AT4G11700, AT4G11745, AT4G11790, AT4G11845, AT4G11860, AT4G11911, AT4G11950,
AT4G11970, AT4G11990, AT4G12060, AT4G12130, AT4G12200, AT4G12290, AT4G12410, AT4G12432, AT4G12500, AT4G12545, AT4G12580, AT4G12640, AT4G12670, AT4G12790, AT4G12820, AT4G12870, AT4G12900, AT4G12915, AT4G12930, AT4G12940, AT4G12950, AT4G13030, AT4G13180, AT4G13215, AT4G13270,
AT4G13400, AT4G13442, AT4G13455, AT4G13490, AT4G13500, AT4G13540, AT4G13600, AT4G13650, AT4G13710, AT4G13840, AT4G14060, AT4G14190, AT4G14290, AT4G14345, AT4G14358, AT4G14368, AT4G14460, AT4G14470, AT4G14500, AT4G14620, AT4G14622, AT4G14650, AT4G14695, AT4G14720, AT4G14740,
AT4G14819, AT4G14900, AT4G14930, AT4G14970, AT4G15010, AT4G15053, AT4G15080, AT4G15140, AT4G15150, AT4G15165, AT4G15390, AT4G15460, AT4G15470, AT4G15520, AT4G15545, AT4G15590, AT4G15620, AT4G15670, AT4G15700, AT4G15710, AT4G15715, AT4G15720, AT4G15970, AT4G15990, AT4G16010,
AT4G16060, AT4G16080, AT4G16155, AT4G16165, AT4G16180, AT4G16190, AT4G16195, AT4G16220, AT4G16240, AT4G16270, AT4G16380, AT4G16410, AT4G16430, AT4G16444, AT4G16447, AT4G16451, AT4G16460, AT4G16490, AT4G16500, AT4G16560, AT4G16640, AT4G16670, AT4G16710, AT4G16745, AT4G16748,
AT4G16765, AT4G16770, AT4G16830, AT4G16835, AT4G16840, AT4G16935, AT4G16970, AT4G17100, AT4G17280, AT4G17360, AT4G17410, AT4G17440, AT4G17453, AT4G17486, AT4G17505, AT4G17540, AT4G17610, AT4G17670, AT4G17690, AT4G17700, AT4G17765, AT4G17790, AT4G17840, AT4G17850, AT4G17900,
AT4G17960, AT4G18250, AT4G18260, AT4G18282, AT4G18340, AT4G18380, AT4G18425, AT4G18540, AT4G18650, AT4G18670, AT4G18815, AT4G18823, AT4G18850, AT4G18900, AT4G18970, AT4G19095, AT4G19110, AT4G19112, AT4G19140, AT4G19150, AT4G19160, AT4G19220, AT4G19239, AT4G19370, AT4G19400,
AT4G19430, AT4G19440, AT4G19460, AT4G19510, AT4G19520, AT4G19530, AT4G19780, AT4G19800, AT4G19830, AT4G19860, AT4G19970, AT4G19980, AT4G19985, AT4G20030, AT4G20180, AT4G20230, AT4G20325, AT4G20340, AT4G20365, AT4G20470, AT4G20820, AT4G20840, AT4G20930, AT4G21216, AT4G21260,
AT4G21323, AT4G21437, AT4G21570, AT4G21620, AT4G21630, AT4G21880, AT4G21890, AT4G21930, AT4G21950, AT4G22050, AT4G22120, AT4G22214, AT4G22400, AT4G22485, AT4G22545, AT4G22580, AT4G22592, AT4G22650, AT4G22660, AT4G22740, AT4G22750, AT4G22770, AT4G22800, AT4G22810, AT4G22870,
AT4G22940, AT4G22980, AT4G23040, AT4G23050, AT4G23090, AT4G23120, AT4G23215, AT4G23340, AT4G23432, AT4G23440, AT4G23493, AT4G23540, AT4G23670, AT4G23680, AT4G23720, AT4G23870, AT4G23880, AT4G23885, AT4G23900, AT4G24025, AT4G24090, AT4G24110, AT4G24160, AT4G24290, AT4G24310,
AT4G24380, AT4G24652, AT4G24750, AT4G24760, AT4G24780, AT4G24790, AT4G24830, AT4G24880, AT4G24910, AT4G24973, AT4G25225, AT4G25370, AT4G25410, AT4G25610, AT4G25680, AT4G25719, AT4G25740, AT4G25780, AT4G25845, AT4G25930, AT4G26120, AT4G26130, AT4G26190, AT4G26210, AT4G26255,
AT4G26280, AT4G26380, AT4G26470, AT4G26480, AT4G26542, AT4G26630, AT4G26650, AT4G26660, AT4G26710, AT4G26910, AT4G26950, AT4G26990, AT4G27100, AT4G27190, AT4G27250, AT4G27270, AT4G27290, AT4G27300, AT4G27480, AT4G27510, AT4G27595, AT4G27597, AT4G27657, AT4G27740, AT4G27850,
AT4G28005, AT4G28010, AT4G28020, AT4G28080, AT4G28100, AT4G28300, AT4G28330, AT4G28340, AT4G28370, AT4G28430, AT4G28460, AT4G28650, AT4G28770, AT4G28830, AT4G28840, AT4G28940, AT4G29103, AT4G29110, AT4G29200, AT4G29310, AT4G29580, AT4G29620, AT4G29630, AT4G29640, AT4G29700,
AT4G29750, AT4G29905, AT4G29920, AT4G29930, AT4G29970, AT4G29980, AT4G30010, AT4G30020, AT4G30060, AT4G30097, AT4G30150, AT4G30170, AT4G30250, AT4G30350, AT4G30390, AT4G30400, AT4G30410, AT4G30450, AT4G30690, AT4G30750, AT4G30790, AT4G30825, AT4G30900, AT4G30970, AT4G30975,
AT4G30990, AT4G31030, AT4G31115, AT4G31130, AT4G31190, AT4G31310, AT4G31320, AT4G31330, AT4G31340, AT4G31350, AT4G31360, AT4G31450, AT4G31470, AT4G31510, AT4G31615, AT4G31810, AT4G31880, AT4G31930, AT4G31960, AT4G31985, AT4G32030, AT4G32110, AT4G32240, AT4G32285, AT4G32295,
AT4G32330, AT4G32340, AT4G32375, AT4G32430, AT4G32475, AT4G32510, AT4G32590, AT4G32620, AT4G32640, AT4G32670, AT4G32760, AT4G32765, AT4G32800, AT4G32860, AT4G32870, AT4G32920, AT4G32924, AT4G32950, AT4G32970, AT4G33040, AT4G33060, AT4G33440, AT4G33467, AT4G33500, AT4G33585,
AT4G33670, AT4G33720, AT4G33770, AT4G33780, AT4G33890, AT4G33960, AT4G34035, AT4G34220, AT4G34290, AT4G34320, AT4G34450, AT4G34560, AT4G34600, AT4G34670, AT4G34690, AT4G34760, AT4G34800, AT4G34975, AT4G35025, AT4G35030, AT4G35070, AT4G35110, AT4G35130, AT4G35150, AT4G35160,
AT4G35220, AT4G35295, AT4G35380, AT4G35530, AT4G35670, AT4G35690, AT4G35710, AT4G35820, AT4G35850, AT4G35910, AT4G36000, AT4G36170, AT4G36230, AT4G36268, AT4G36370, AT4G36520, AT4G36530, AT4G36590, AT4G36600, AT4G36770, AT4G36790, AT4G36945, AT4G36970, AT4G36980, AT4G37080,
AT4G37090, AT4G37100, AT4G37235, AT4G37240, AT4G37250, AT4G37380, AT4G37432, AT4G37440, AT4G37510, AT4G37530, AT4G37553, AT4G37570, AT4G37660, AT4G37690, AT4G37700, AT4G37705, AT4G37850, AT4G37950, AT4G38030, AT4G38040, AT4G38070, AT4G38215, AT4G38225, AT4G38350, AT4G38401,
AT4G38690, AT4G38710, AT4G38870, AT4G38900, AT4G39040, AT4G39060, AT4G39130, AT4G39345, AT4G39361, AT4G39420, AT4G39530, AT4G39570, AT4G39672, AT4G39720, AT4G39780, AT4G39810, AT4G40000, AT4G40050, AT4G40080, AT59, AT5G01075, AT5G01110, AT5G01170, AT5G01200, AT5G01210,
AT5G01230, AT5G01250, AT5G01260, AT5G01300, AT5G01335, AT5G01365, AT5G01390, AT5G01650, AT5G01660, AT5G01700, AT5G01710, AT5G01712, AT5G01732, AT5G01849, AT5G01881, AT5G02025, AT5G02090, AT5G02180, AT5G02330, AT5G02460, AT5G02480, AT5G02520, AT5G02590, AT5G02640, AT5G02690,
AT5G02850, AT5G02860, AT5G02890, AT5G02930, AT5G02960, AT5G02990, AT5G03050, AT5G03140, AT5G03220, AT5G03285, AT5G03310, AT5G03370, AT5G03380, AT5G03420, AT5G03430, AT5G03440, AT5G03510, AT5G03545, AT5G03610, AT5G03640, AT5G03660, AT5G03668, AT5G03710, AT5G03795, AT5G03900,
AT5G04020, AT5G04060, AT5G04080, AT5G04235, AT5G04250, AT5G04310, AT5G04440, AT5G04520, AT5G04730, AT5G04750, AT5G04760, AT5G04780, AT5G04810, AT5G04880, AT5G04970, AT5G05090, AT5G05130, AT5G05140, AT5G05230, AT5G05280, AT5G05282, AT5G05300, AT5G05350, AT5G05370, AT5G05400,
AT5G05600, AT5G05650, AT5G05657, AT5G05840, AT5G05890, AT5G05910, AT5G05945, AT5G06050, AT5G06120, AT5G06125, AT5G06260, AT5G06270, AT5G06278, AT5G06440, AT5G06470, AT5G06490, AT5G06520, AT5G06540, AT5G06560, AT5G06570, AT5G06660, AT5G06670, AT5G06730, AT5G06750, AT5G06800,
AT5G06930, AT5G06990, AT5G07040, AT5G07150, AT5G07170, AT5G07215, AT5G07225, AT5G07315, AT5G07430, AT5G07490, AT5G07571, AT5G07580, AT5G07630, AT5G07650, AT5G07685, AT5G07730, AT5G07760, AT5G07800, AT5G07810, AT5G07870, AT5G07940, AT5G08060, AT5G08230, AT5G08300, AT5G08305,
AT5G08360, AT5G08400, AT5G08430, AT5G08440, AT5G08450, AT5G08505, AT5G08560, AT5G08580, AT5G08630, AT5G08650, AT5G08670, AT5G08695, AT5G08720, AT5G09280, AT5G09580, AT5G09820, AT5G09880, AT5G09975, AT5G10020, AT5G10040, AT5G10110, AT5G10160, AT5G10410, AT5G10420, AT5G10570,
AT5G10590, AT5G10620, AT5G10650, AT5G10750, AT5G10770, AT5G10890, AT5G10960, AT5G10970, AT5G11000, AT5G11010, AT5G11020, AT5G11070, AT5G11080, AT5G11090, AT5G11225, AT5G11325, AT5G11460, AT5G11475, AT5G11490, AT5G11580, AT5G11650, AT5G11720, AT5G11770, AT5G11930, AT5G11970,
AT5G11990, AT5G12010, AT5G12050, AT5G12060, AT5G12110, AT5G12236, AT5G12270, AT5G12280, AT5G12323, AT5G12880, AT5G12920, AT5G12930, AT5G12940, AT5G12970, AT5G13090, AT5G13181, AT5G13230, AT5G13240, AT5G13250, AT5G13260, AT5G13500, AT5G13548, AT5G13560, AT5G13590, AT5G13610,
AT5G13770, AT5G13810, AT5G13845, AT5G13980, AT5G14090, AT5G14105, AT5G14230, AT5G14350, AT5G14360, AT5G14390, AT5G14460, AT5G14520, AT5G14700, AT5G14720, AT5G14940, AT5G14990, AT5G15030, AT5G15120, AT5G15140, AT5G15175, AT5G15180, AT5G15500, AT5G15550, AT5G15660, AT5G15670,
AT5G15780, AT5G15820, AT5G15910, AT5G15990, AT5G15995, AT5G16040, AT5G16070, AT5G16090, AT5G16430, AT5G16470, AT5G16520, AT5G16567, AT5G16610, AT5G16640, AT5G16730, AT5G16740, AT5G16860, AT5G16890, AT5G16900, AT5G16920, AT5G17000, AT5G17073, AT5G17090, AT5G17140, AT5G17160,
AT5G17200, AT5G17350, AT5G17500, AT5G17560, AT5G17570, AT5G17600, AT5G17700, AT5G17730, AT5G17740, AT5G17750, AT5G17795, AT5G17820, AT5G17830, AT5G17960, AT5G18130, AT5G18140, AT5G18150, AT5G18250, AT5G18260, AT5G18310, AT5G18362, AT5G18430, AT5G18450, AT5G18460, AT5G18490,
AT5G18550, AT5G18630, AT5G18700, AT5G18800, AT5G18840, AT5G18910, AT5G18940, AT5G19015, AT5G19030, AT5G19060, AT5G19090, AT5G19095, AT5G19097, AT5G19100, AT5G19165, AT5G19170, AT5G19257, AT5G19270, AT5G19340, AT5G19350, AT5G19440, AT5G19480, AT5G19540, AT5G19580, AT5G19590,
AT5G19810, AT5G19840, AT5G19890, AT5G20030, AT5G20060, AT5G20080, AT5G20110, AT5G20165, AT5G20550, AT5G20700, AT5G20750, AT5G20770, AT5G20820, AT5G20840, AT5G20860, AT5G20885, AT5G20890, AT5G20950, AT5G20970, AT5G21070, AT5G21080, AT5G21090, AT5G21100, AT5G21105, AT5G21940,
AT5G22080, AT5G22090, AT5G22100, AT5G22310, AT5G22315, AT5G22355, AT5G22390, AT5G22400, AT5G22460, AT5G22490, AT5G22580, AT5G22590, AT5G22660, AT5G22690, AT5G22700, AT5G22840, AT5G22860, AT5G22870, AT5G22930, AT5G23100, AT5G23110, AT5G23155, AT5G23170, AT5G23180, AT5G23250,
AT5G23400, AT5G23430, AT5G23510, AT5G23520, AT5G23610, AT5G23665, AT5G23690, AT5G23700, AT5G23750, AT5G23870, AT5G23890, AT5G24010, AT5G24050, AT5G24155, AT5G24165, AT5G24200, AT5G24210, AT5G24240, AT5G24260, AT5G24316, AT5G24320, AT5G24480, AT5G24510, AT5G24570, AT5G24600,
AT5G24650, AT5G24680, AT5G24690, AT5G24740, AT5G24840, AT5G24879, AT5G24915, AT5G25200, AT5G25230, AT5G25240, AT5G25265, AT5G25280, AT5G25290, AT5G25305, AT5G25310, AT5G25430, AT5G25440, AT5G25500, AT5G25520, AT5G25530, AT5G25615, AT5G25625, AT5G25820, AT5G26010, AT5G26015,
AT5G26020, AT5G26100, AT5G26190, AT5G26300, AT5G26320, AT5G26360, AT5G26582, AT5G26600, AT5G26620, AT5G26710, AT5G26730, AT5G26775, AT5G26810, AT5G26830, AT5G26848, AT5G27095, AT5G27160, AT5G27290, AT5G27370, AT5G27395, AT5G27400, AT5G27430, AT5G27771, AT5G27810, AT5G27845,
AT5G27850, AT5G27882, AT5G27930, AT5G28010, AT5G28040, AT5G28056, AT5G28190, AT5G28200, AT5G28230, AT5G28240, AT5G28250, AT5G28253, AT5G28260, AT5G28262, AT5G28300, AT5G28405, AT5G28469, AT5G28470, AT5G28495, AT5G28497, AT5G28523, AT5G28535, AT5G28550, AT5G28580, AT5G28600,
AT5G28605, AT5G28620, AT5G28622, AT5G28641, AT5G28642, AT5G28670, AT5G28671, AT5G28672, AT5G28700, AT5G28720, AT5G28740, AT5G28773, AT5G28785, AT5G28865, AT5G28870, AT5G28885, AT5G28890, AT5G28897, AT5G28916, AT5G28926, AT5G28927, AT5G28928, AT5G28930, AT5G28935, AT5G28937,
AT5G28940, AT5G28970, AT5G29015, AT5G29020, AT5G29031, AT5G29562, AT5G29624, AT5G29890, AT5G30428, AT5G30490, AT5G30584, AT5G30628, AT5G30942, AT5G31355, AT5G31702, AT5G31770, AT5G31787, AT5G31804, AT5G31821, AT5G32433, AT5G32616, AT5G32621, AT5G32630, AT5G32690, AT5G32702,
AT5G32800, AT5G32875, AT5G32900, AT5G32975, AT5G33075, AT5G33100, AT5G33150, AT5G33175, AT5G33251, AT5G33253, AT5G33386, AT5G33393, AT5G33404, AT5G33406, AT5G33421, AT5G33428, AT5G33432, AT5G33436, AT5G34602, AT5G34838, AT5G34839, AT5G34840, AT5G34841, AT5G34854, AT5G34857,
AT5G35073, AT5G35130, AT5G35160, AT5G35180, AT5G35320, AT5G35340, AT5G35344, AT5G35353, AT5G35413, AT5G35416, AT5G35525, AT5G35526, AT5G35555, AT5G35570, AT5G35605, AT5G35688, AT5G35690, AT5G35730, AT5G35732, AT5G35740, AT5G35775, AT5G35777, AT5G35800, AT5G35860, AT5G35914,
AT5G35960, AT5G35965, AT5G35970, AT5G36002, AT5G36015, AT5G36200, AT5G36223, AT5G36226, AT5G36240, AT5G36296, AT5G36297, AT5G36930, AT5G36935, AT5G36937, AT5G37080, AT5G37200, AT5G37310, AT5G37330, AT5G37351, AT5G37430, AT5G37440, AT5G37530, AT5G37550, AT5G37560, AT5G37610,
AT5G37740, AT5G37790, AT5G37860, AT5G37872, AT5G37910, AT5G37930, AT5G37940, AT5G37980, AT5G38005, AT5G38020, AT5G38037, AT5G38070, AT5G38080, AT5G38090, AT5G38100, AT5G38130, AT5G38160, AT5G38180, AT5G38200, AT5G38212, AT5G38386, AT5G38500, AT5G38570, AT5G38600, AT5G38610
